Organism: Homo sapiens
Source: ChEA3 tissue library, fibroblast
Content: genes co-expressed with the factor in samples of this tissue

Co-expressed genes (300):
NSMCE1, PCF11, IHO1, LTB4R2, RP11-691N7.6, AC005176.2, PPP1R14D, SLC35D1, EI24, NSUN3, NDUFA7, TMEM51, ABCG5, RHOG, FITM2, RP11-568K15.1, TM9SF1, ALDH16A1, DGKA, SLC27A5, ELOVL5, PMPCA, RP11-455G16.1, RP11-198M15.1, TEX11,
SPDYE10, AP006285.1, AP006285.2, HNRNPA3P5, RP11-157G21.2, RPL30P14, CDH7, JAKMIP3, NISCH, PDCD6IPP2, TCEA2, SPDYE9, CCZ1, TRIM56, CRTC1, TSEN2, RPL30P15, MAU2, QPCTL, SPDYE11, FLJ42102, DYDC1, ELF3, FOXF1, TMEM213,
MTND4P30, SAG, FBXL18, ECHDC2, TMPRSS4, SOCS7, RP11-169L17.3, TMC4, RETREG2, RP4-701O16.5, SLC13A4, RPS23P7, KLB, APOA2, RP11-864N7.2, UBAC2, AGMAT, ADAM1B, SCN1A, SYTL3, TPTE2P1, CTD-3105H18.14, SULT2A1, FAM86EP, RP11-680E19.1,
CTC-260F20.3, TPSB2, ZSCAN20, SGF29, RSBN1, ZNF430, TLR5, TTF1, AL354828.2, VN1R1, AC009302.2, CWC25, VIPR2, C1orf210, MFAP1, ADH4, PIGG, ITGB1BP1, RCBTB2, ZNF432, MLXIPL, SPTLC2, BCLAF3, RP11-358L22.2, SLC36A3,
CIBAR1P2, FASTKD5, CYP8B1, ANKS3, CCNQ, AKR1A1, ZNF155, SIRPB2, ARHGAP17, ARAP2, GPN2, ZNF747, CA14, LAT, APH1B, MRPS17, CORO6, KBTBD3, PRR13, DLEC1, KIAA0586, FBXO3, STK16, DCAF5, GNRHR2,
ZNF799, LRRC37A5P, FSD1L, RP11-730A19.5, RP11-331G2.6, SCARF1, WDR83OS, GPR155, CTD-2192J16.22, SETD1A, CYP3A43, HSPA4L, CCDC107, NECAP2, ZNF629, ATF1, CIB1, RP11-507M3.1, PLA2G2C, GBP6, SERF1B, GSTM1, TLCD3B, ZNRF1, CAPS2,
RNF181, CPAP, SLC19A4P, RBM43, LAMP3, CMB9-22P13.1, NAIF1, WRAP73, PAPOLG, PCDHA9, MYLK3, PHF6, BOLA3, COPS7B, RBM23, GTF2IP11, RP11-449H3.3, METTL2B, TBX6, TMED4, SHKBP1, NCMAP, ZCCHC17, STX4, FSAF1,
STAP2, ODAPH, NPAP1P3, SIX5, RP11-849H4.2, BRD9, FANCF, GALR1, NR5A2, TTLL3, THAP9, HTN1, AKIRIN2, SMIM11, LY9, CCNH, SLC60A1, ZNF253, MTCO1P2, RPL6P27, ARF1, CYP4F11, LIPC, DUS1L, ANKLE2,
CABP7, SHLD2, ATP1A4, TRAM1L1, COX19, ANKRD16, DNM1L, C12orf76, GNG4, PIGR, TMT1A, INAVA, WHAMMP3, MRM2, PHKG2, WDR73, AP4M1, PEDS1, PCDHB1, RWDD2B, USP33, BEX3, HYI, ASPA, RPF1,
NDUFS4, ANGEL2, SFT2D3, MTCO3P22, LRRC37A3, ZNF74, HSCB, POTEI, CXorf38, LONP2, ZNF549, ADAM32, MRPL53, NEMF, OSBPL1A, FAM180B, TMEM40, KCTD20, CIDECP1, NDUFA5, MTCO1P22, RUVBL2, MAPKBP1, Z97634.3, LRRC36,
RP11-44D5.1, MPHOSPH8, GYG1, NSUN6, SLC37A2, FBXO40, AC074141.3, LRTOMT, POLR2F, RUFY2, DNAI4, PRPF38A, ZNF383, TRIM13, AK7, PTCD1, LINC02210, HINT1, ZNG1B, ZNF785, TM2D3, LETMD1, SVOP, ECHDC1, HEATR3,
CYB5R2, NME4, GATB, GPHRA, SLFN13, TONSL, ISCA2, CACUL1, KMT2A, PPM1K, SLC12A6, CIITA, MED17, SLC25A51, MGAT4C, AMY2B, ATOX1, NGLY1, NUDT5, KNOP1, RP11-461G12.2, ZNF567, SRGAP1, MORN4, SERF1A

Transcription factor: MTERF4 (mitochondrial transcription termination factor 4)
